glycogen storage disease IXB
Caenorhabditis elegans, Alliance of Genome Resources disease annotations

A glycogen storage disease IX characterized by autosomal recessive inheritance of hepatomegaly, short stature, hypotonia and accumulation of glycogen in both liver and muscle, without clinical symptoms, that has material basis in compound heterozygous mutation in the PHKB gene on chromosome 16q12.

Identifier: DOID:0111041
Synonyms: glycogenosis due to liver and muscle phosphorylase kinase deficiency; glycogenosis of liver and muscle, autosomal recessive; glycogenosis type 9B; glycogenosis type IXb; glycogen storage disease type 9B; glycogen storage disease type IXb
Parent terms: is a glycogen storage disease IX
Evidence codes: IEA electronic annotation

Associated genes (1):
- phkb-1 (Phosphorylase b kinase regulatory subunit): implicated via orthology, IEA based on PHKB (Hsa), Phkb (Mmu)
